Gene set: DUTASTERIDE
Species: Homo sapiens
Database: Harmonizome dataset DGIdb Drug Targets 2026
Description: Finasteride in which the tert-butyl group is replaced by a 2,5-bis(trifluoromethyl)phenyl group. A synthetic 4-azasteroid, dutasteride is a selective inhibitor of both the type 1 and type 2 isoforms of steroid 5alpha-reductase, an intracellular enzyme that converts testosterone to 5alpha-dihydrotestosterone. Dutasteride is used for the treatment of symptomatic benign prostatic hyperplasia in men with an enlarged prostate gland. (Chemical Entities of Biological Interest Ontology, CHEBI_521033)
Link: https://dgidb.org/results?searchType=drug&searchTerms=DUTASTERIDE
Set type: drug
Association: protein-drug associations by data aggregation and curation
Measurement: association by data aggregation

Genes (5):
SRD5A2, HSD3B1, SRD5A3, SRD5A1, AR
